# Highly expressed in Plasma cell

Organism: Homo sapiens
Source: miEAA, Cellular miRNAome Highly expressed mature

microRNAs (9):
hsa-let-7a-5p hsa-let-7f-5p hsa-let-7g-5p hsa-let-7i-5p hsa-miR-10a-5p hsa-miR-10b-5p hsa-miR-146a-5p hsa-miR-148a-3p hsa-miR-26a-5p
